Organism: Candida albicans SC5314
Source: Gene Ontology annotations
Aspect: molecular function
Evidence codes: IBA biological aspect of ancestor

Genes annotated directly (2):
- PDB1: enables, IBA
- PDA1: enables, IBA

GO term: pyruvate dehydrogenase (acetyl-transferring) activity
Catalysis of the reaction: N(6)-[(R)-lipoyl]-L-lysyl-[protein] + pyruvate + H+ = N(6)-[(R)-S(8)-acetyldihydrolipoyl]-L-lysyl-[protein] + CO2.
Identifier: GO:0004739
Synonyms: pyruvate dehydrogenase (lipoamide) activity
Parent terms: is a oxidoreductase activity, acting on the aldehyde or oxo group of donors, disulfide as acceptor
